Mesangial hypercellularity
Homo sapiens, Human Phenotype Ontology gene annotations

Increased numbers of mesangial cells per glomerulus, defined as more than 3 nuclei fully surrounded by matrix in one or more mesangial areas, not including perihilar region, on a standard 3-micron-thick tissue section, best evaluated on periodic acid-Schiff (PAS) stain.

Identifier: HP:0012574
Synonyms: Mesangial proliferation
Parent terms: is a Abnormal glomerular mesangial cellularity

Genes with this phenotype in their diseases (9):
- APOE (apolipoprotein E): lipoprotein glomerulopathy (OMIM:611771)
- CFHR5 (complement factor H related 5): C3 glomerulonephritis (OMIM:614809, 8/9)
- COPA (coat protein complex I subunit alpha): autoimmune interstitial lung disease-arthritis syndrome (OMIM:616414, 1/4)
- DGKE (diacylglycerol kinase epsilon): Immunoglobulin-mediated membranoproliferative glomerulonephritis (ORPHA:329903, very frequent)
- KIRREL1 (kirre like nephrin family adhesion molecule 1): nephrotic syndrome, type 23 (OMIM:619201, 1/2)
- LAMB2 (laminin subunit beta 2): LAMB2-related infantile-onset nephrotic syndrome (OMIM:614199, 4/5)
- NOP10 (NOP10 ribonucleoprotein): Cataracts, Hearing Impairment, Nephrotic Syndrome, and Enterocolitis 2 (OMIM:620425, 1/2)
- SGPL1 (sphingosine-1-phosphate lyase 1): nephrotic syndrome 14 (OMIM:617575, 2/4)
- SPRY2 (sprouty RTK signaling antagonist 2): IgA nephropathy, susceptibility to, 3 (OMIM:616818)
